# vasculitis

Organism: Homo sapiens
Source: Rat Genome Database disease ontology annotations
Evidence codes: EXP inferred from experiment; IAGP association of genotype and phenotype; IDA direct assay; IEP expression pattern; IMP mutant phenotype; ISO sequence orthology

A vascular disease that is characterized by inflammation of the blood vessels.

Genes annotated directly (30):
- CAST (calpastatin): IDA PMID:12367559
- CBL (Cbl proto-oncogene): EXP from CTD PMID:20694012
- CBS (cystathionine beta-synthase): IAGP from ClinVar PMID:10215408
- CCM2 (CCM2 scaffold protein): IAGP from ClinVar PMID:25741868
- CCR2 (C-C motif chemokine receptor 2): ISO PMID:23074996
- COL3A1 (collagen type III alpha 1 chain): IAGP from ClinVar PMID:25741868
- COL4A1 (collagen type IV alpha 1 chain): IAGP from ClinVar PMID:25741868
- COL4A2 (collagen type IV alpha 2 chain): IAGP from ClinVar PMID:25741868
- FAS (Fas cell surface death receptor): IAGP from ClinVar PMID:18948840
- FGA (fibrinogen alpha chain): IAGP from ClinVar PMID:25741868
- GATA2 (GATA binding protein 2): EXP from CTD PMID:28569748
- IFIH1 (interferon induced with helicase C domain 1): IAGP from ClinVar PMID:25741868
- IL10 (interleukin 10): IEP PMID:16504995
- IL18 (interleukin 18): ISO PMID:19717152
- KMT2A (lysine methyltransferase 2A): IAGP from ClinVar
- LRBA (LPS responsive beige-like anchor protein): IAGP from ClinVar PMID:22608502
- MOCOS (molybdenum cofactor sulfurase): EXP from CTD PMID:29935280
- MPO (myeloperoxidase): IMP PMID:21071471
- MTHFR (methylenetetrahydrofolate reductase): IAGP from ClinVar PMID:25741868
- MYH11 (myosin heavy chain 11): IAGP from ClinVar PMID:25741868
- NFKBIA (NFKB inhibitor alpha): EXP from CTD PMID:28569748
- NOS3 (nitric oxide synthase 3): susceptibility, IAGP PMID:14583572
- NRAS (NRAS proto-oncogene, GTPase): IAGP from ClinVar PMID:25741868
- PALB2 (partner and localizer of BRCA2): IAGP from ClinVar PMID:25741868
- RNF213 (ring finger protein 213): IAGP from ClinVar PMID:25741868
- SENP1 (SUMO specific peptidase 1): EXP from CTD PMID:28569748
- SERPINA1 (serpin family A member 1): EXP from CTD PMID:1684994
- SERPINA3 (serpin family A member 3): IAGP PMID:12685871
- SPTB (spectrin beta, erythrocytic): IAGP from ClinVar PMID:1391962
- TGFB3 (transforming growth factor beta 3): IAGP from ClinVar PMID:25741868

Further genes annotated to more specific terms (147):
- TLR3 (toll like receptor 3)
- MEFV (MEFV innate immunity regulator, pyrin)
- MFGE8 (milk fat globule EGF and factor V/VIII domain containing)
- IL1RN (interleukin 1 receptor antagonist)
- PROZ (protein Z, vitamin K dependent plasma glycoprotein)
- CD86 (CD86 molecule)
- HLA-A (major histocompatibility complex, class I, A)
- NPPB (natriuretic peptide B)
- ITGAL (integrin subunit alpha L)
- HSPA1L (heat shock protein family A (Hsp70) member 1 like)
- CSF3 (colony stimulating factor 3)
- CDK6 (cyclin dependent kinase 6)
- IL23R (interleukin 23 receptor)
- MMP9 (matrix metallopeptidase 9)
- STAT4 (signal transducer and activator of transcription 4)
- NOS2 (nitric oxide synthase 2)
- MBL1P (mannose binding lectin 1, pseudogene)
- CD40LG (CD40 ligand)
- HP (haptoglobin)
- GDNF (glial cell derived neurotrophic factor)
- GFRA1 (GDNF family receptor alpha 1)
- CCL26 (C-C motif chemokine ligand 26)
- CHI3L1 (chitinase 3 like 1)
- FLT1 (fms related receptor tyrosine kinase 1)
- CTLA4 (cytotoxic T-lymphocyte associated protein 4)
- PROS1 (protein S)
- CPB2 (carboxypeptidase B2)
- AGT (angiotensinogen)
- ABCB1 (ATP binding cassette subfamily B member 1)
- PSTPIP1 (proline-serine-threonine phosphatase interacting protein 1)
- MLX (MAX dimerization protein MLX)
- MMP2 (matrix metallopeptidase 2)
- PLAU (plasminogen activator, urokinase)
- IL4 (interleukin 4)
- IFNG (interferon gamma)
- TLR2 (toll like receptor 2)
- EDN1 (endothelin 1)
- ICAM1 (intercellular adhesion molecule 1)
- HSPA1A (heat shock protein family A (Hsp70) member 1A)
- PKD2 (polycystin 2, transient receptor potential cation channel)
- LYN (LYN proto-oncogene, Src family tyrosine kinase)
- IL6 (interleukin 6)
- KIR3DS1 (killer cell immunoglobulin like receptor, three Ig domains and short cytoplasmic tail 1)
- SOD1 (superoxide dismutase 1)
- LTF (lactotransferrin)
- ERAP1 (endoplasmic reticulum aminopeptidase 1)
- HMOX1 (heme oxygenase 1)
- NAT2 (N-acetyltransferase 2)
- NOD2 (nucleotide binding oligomerization domain containing 2)
- IL13 (interleukin 13)
- ADIPOQ (adiponectin, C1Q and collagen domain containing)
- VTN (vitronectin)
- VIM (vimentin)
- CXCL8 (C-X-C motif chemokine ligand 8)
- ITGB2 (integrin subunit beta 2)
- MMP3 (matrix metallopeptidase 3)
- HMGB1 (high mobility group box 1)
- CCR3 (C-C motif chemokine receptor 3)
- ADA2 (adenosine deaminase 2)
- IL2 (interleukin 2)
- CD36 (CD36 molecule (CD36 blood group))
- ITGA2 (integrin subunit alpha 2)
- PON1 (paraoxonase 1)
- CD163 (CD163 molecule)
- FBN1 (fibrillin 1)
- FCGR2A (Fc gamma receptor IIa)
- IL18R1 (interleukin 18 receptor 1)
- TBK1 (TANK binding kinase 1)
- DHCR7 (7-dehydrocholesterol reductase)
- CAT (catalase)
- C3 (complement C3)
- HCK (HCK proto-oncogene, Src family tyrosine kinase)
- CYP1A1 (cytochrome P450 family 1 subfamily A member 1)
- CSF2 (colony stimulating factor 2)
- KLRC4 (killer cell lectin like receptor C4)
- THBD (thrombomodulin)
- MIR155 (microRNA 155)
- DLL1 (delta like canonical Notch ligand 1)
- VCAM1 (vascular cell adhesion molecule 1)
- BLK (BLK proto-oncogene, Src family tyrosine kinase)
- AICDA (activation induced cytidine deaminase)
- INA (internexin neuronal intermediate filament protein alpha)
- ACE (angiotensin I converting enzyme)
- VWF (von Willebrand factor)
- IKBKG (inhibitor of nuclear factor kappa B kinase regulatory subunit gamma)
- PROC (protein C, inactivator of coagulation factors Va and VIIIa)
- FCAR (Fc alpha receptor)
- FUT2 (fucosyltransferase 2 (H blood group))
- VDR (vitamin D receptor)
- STAT3 (signal transducer and activator of transcription 3)
- SUFU (SUFU negative regulator of hedgehog signaling)
- IL21R (interleukin 21 receptor)
- IL27 (interleukin 27)
- CCR1 (C-C motif chemokine receptor 1)
- CX3CR1 (C-X3-C motif chemokine receptor 1)
- VEGFA (vascular endothelial growth factor A)
- TGFBI (transforming growth factor beta induced)
- ITPKC (inositol-trisphosphate 3-kinase C)
- CCR5 (C-C motif chemokine receptor 5)
- PSORS1C1 (psoriasis susceptibility 1 candidate 1)
- TNFRSF1A (TNF receptor superfamily member 1A)
- HLA-DQA1 (major histocompatibility complex, class II, DQ alpha 1)
- CX3CL1 (C-X3-C motif chemokine ligand 1)
- APOA1 (apolipoprotein A1)
- FCGR3B (Fc gamma receptor IIIb)
- FCGR3A (Fc gamma receptor IIIa)
- ITGAM (integrin subunit alpha M)
- KNG1 (kininogen 1)
- SERPINE1 (serpin family E member 1)
- CRHR1 (corticotropin releasing hormone receptor 1)
- AHR (aryl hydrocarbon receptor)
- IL17A (interleukin 17A)
- SEPTIN5 (septin 5)
- TGFB1 (transforming growth factor beta 1)
- TSLP (thymic stromal lymphopoietin)
- TLR4 (toll like receptor 4)
- JAG1 (jagged canonical Notch ligand 1)
- CCL2 (C-C motif chemokine ligand 2)
- CD40 (CD40 molecule)
- HLA-DQB1 (major histocompatibility complex, class II, DQ beta 1)
- PTPN22 (protein tyrosine phosphatase non-receptor type 22)
- CRP (C-reactive protein)
- SELP (selectin P)
- IRF8 (interferon regulatory factor 8)
- IGF1 (insulin like growth factor 1)
- ELN (elastin)
- FGF2 (fibroblast growth factor 2)
- TIMP1 (TIMP metallopeptidase inhibitor 1)
- MIR223 (microRNA 223)
- AGER (advanced glycosylation end-product specific receptor)
- IL5 (interleukin 5)
- TNF (tumor necrosis factor)
- HLA-DRB1 (major histocompatibility complex, class II, DR beta 1)
- HLA-B (major histocompatibility complex, class I, B)
- CLU (clusterin)
- CFB (complement factor B)
- PRTN3 (proteinase 3)
- ADM2 (adrenomedullin 2)
- SLC11A1 (solute carrier family 11 member 1)
- F3 (coagulation factor III, tissue factor)
- IL1B (interleukin 1 beta)
- UCN (urocortin)
- PLAT (plasminogen activator, tissue type)
- BTNL2 (butyrophilin like 2)
- TNFRSF1B (TNF receptor superfamily member 1B)
- MBL2 (mannose binding lectin 2)
- APOB (apolipoprotein B)

Identifier: DOID:865
Synonyms: Angiitides; Angiitis; Vasculitides
Parent terms: is a vascular disease
Child terms with annotated genes: Cogan syndrome (2); autoinflammation with arthritis and vasculitis (1); retinal vasculitis (7); thromboangiitis obliterans (7); Behcet's disease (77); Kawasaki disease (31); Shwartzman phenomenon (2); central nervous system vasculitis (29); phlebitis (4); Systemic Autoinflammatory Disease with Vasculitis (1); Arteritis (40); Systemic Vasculitis (40); Vasculitis of the Skin (1); cryoglobulinemic vasculitis (2); Autoinflammation with Pulmonary and Cutaneous Vasculitis (1); Granulomatous Vasculitis (1); hypersensitivity vasculitis (17)
